# positive regulation of osteoblast proliferation

Organism: Sus scrofa
Source: Gene Ontology annotations
Aspect: biological process
Evidence codes: IBA biological aspect of ancestor; IEA electronic annotation; ISS sequence or structural similarity

Any process that activates or increases the rate or extent of osteoblast proliferation.

Genes annotated directly (2):
- I3L7W9: involved in, IBA
- LTF (lactotransferrin): involved in, ISS

Genes annotated directly: involved in, IEA (5):
- BMP2 (bone morphogenetic protein 2)
- CCN1 (cellular communication network factor 1)
- HPSE (heparanase)
- ITGAV (integrin subunit alpha V)
- ITGB3 (integrin subunit beta 3)

Identifier: GO:0033690
Synonyms: up regulation of osteoblast proliferation; up-regulation of osteoblast proliferation; upregulation of osteoblast proliferation
Parent terms: is a positive regulation of cell population proliferation; is a regulation of osteoblast proliferation
Regulates: positively regulates osteoblast proliferation
